GO term: vascular endothelial growth factor signaling pathway
Species: Gallus gallus
Database: Gene Ontology annotations
Description: The series of molecular signals initiated by vascular endothelial growth factor (VEGF) binding its receptor on the surface of the target cell, and ending with the regulation of a downstream cellular process, e.g. transcription.
Identifier: GO:0038084
Synonyms: vascular endothelial growth factor signalling pathway; VEGF signaling; VEGF-activated signaling pathway
Parent terms: is a cell surface receptor protein tyrosine kinase signaling pathway; part of cellular response to vascular endothelial growth factor stimulus
Child terms with annotated genes: VEGF-activated platelet-derived growth factor receptor signaling pathway (1); VEGF-activated neuropilin signaling pathway (1)
Aspect: biological process
Evidence codes: IBA biological aspect of ancestor; IEA electronic annotation

Genes annotated directly (3):
- PGF (placental growth factor): involved in, IBA
- VEGFA (vascular endothelial growth factor A): involved in, IBA
- VEGFC (vascular endothelial growth factor C): involved in, IBA; IEA

Genes annotated directly: involved in, IEA (9):
FLT1, FLT4, KDR, MYO1C, NRP1, NRP2, NUS1, PIK3CD, VEGFRKDRL

Further genes annotated to more specific terms (1):
PDGFRB
